Organism: Homo sapiens
Source: DisGeNET, all sources
Class: Finding

Score 0.1 to 0.3 (288):
ACTA1, ACTB, ACTG1, AEBP1, ACAN, ALDOA, APC, ARVCF, ATP6V1B2, ATRX, NKX3-2, BBS1, BBS2, BBS4, BRAF, BUB1B, CBL, CDH11, CDK5, CFL2, CHN1, COL2A1, COL6A1, COL6A2, COL6A3,
COL11A1, COL11A2, COL12A1, COMT, CTNND2, DCC, DHCR7, SLC26A2, DVL1, DVL3, EFNB1, MEGF8, EMD, ERCC1, ERCC2, ERCC5, ERCC6, BPTF, FBN2, GPC4, FGD1, FGFR1, FGFR2, FHL1, FLG,
FLI1, FLNB, FZD2, GATA4, GPC3, GLB1, GLE1, GNAS, GNS, GP1BB, GPX4, BRF1, GUSB, HBA1, HBA2, HRAS, HSPA9, HSPG2, IDS, IDUA, IGBP1, INPPL1, KCNH1, KCNJ8, KIF22,
KRAS, LFNG, LIFR, SMAD4, MECP2, MEOX1, MGAT2, KMT2A, MPL, MUSK, MYH3, NBN, NEB, NF1, NOTCH2, NOTCH3, NPHP1, ROR2, NUP88, PAFAH1B1, PIGA, EXOSC9, POLE, PPP1CB, MAP2K1,
MAP2K2, PSMD12, PTCH1, PTPN11, RAD21, RAF1, RB1, RIT1, RMRP, RPS19, RREB1, TRAPPC2, SHOX, SLC2A1, SOS1, SOS2, SOX9, TAF1, TALDO1, TBX1, TBX2, TBX6, TBX15, TCF4, TFAP2A,
TNNI2, TNNT3, TPM2, HIRA, UBA1, UBE2A, UFD1, WNT5A, WNT7A, YWHAE, LHX3, SHOC2, MKKS, LZTR1, SMC1A, CUL4B, OFD1, STX16, KYNU, SEMA5A, SMC3, CRLF1, TRIP11, COG1, ECEL1,
CHST3, PIGL, GDF3, SEC24C, HDAC4, KIAA0586, CUL7, TECPR2, WASHC5, MAFB, AMMECR1, MED12, ABCC9, HUWE1, GPC6, CD96, KLHL41, COG5, EBP, DLL3, TBR1, SDCCAG8, SRCAP, MAPRE2, IFT27,
MAN1B1, PUF60, TRIM32, POGZ, SLC35D1, EXOC6B, OBSL1, MED13L, TGDS, PIGN, NIPBL, SETBP1, KIFBP, IFT172, PHGDH, B3GAT3, INTU, GPKOW, BBS9, PGAP2, CCDC22, ANKRD11, PSAT1, DONSON, SMARCAL1,
PAM16, WDPCP, WAC, NBAS, OTUD6B, RAB23, NANS, WNT4, PRMT7, TMCO1, LZTFL1, DYM, MKS1, SETD5, BBS7, FANCI, CHD7, PIGV, ERMARD, HDAC8, ZC4H2, LMOD3, FAM20C, WDR35, TRPV4,
PIEZO2, XYLT1, XYLT2, ROBO3, NXN, GZF1, VPS33A, DDRGK1, ALG8, FTO, TBL1XR1, PALB2, BBS10, ALG9, TCTN2, PGAP1, CEP290, RAB33B, TRAPPC9, CCDC8, ARL6, COL25A1, GNPTG, HES7, MYO18B,
PIGO, PIGY, KLC4, RSPRY1, NEK9, RFT1, COG7, BBIP1, PGAP3, TRMT10A, NACC1, ANTXR2, TTC8, CANT1, B3GALT6, BBS5, RIPPLY2, B3GLCT, MESP2, CEP120, ESCO2, CFAP418, SPRED1, AFG2A, BBS12,
BMPER, TAPT1, TUBB, JMJD1C, TMEM256, NALCN, PIGW, UNC80, CCDST, KIF7, GDF6, RNU4ATAC, TMEM256-PLSCR3

Disease: Short neck
UMLS: C0521525
